Disease: dentin dysplasia type IB
Species: Homo sapiens
Database: Rat Genome Database disease ontology annotations
Description: A dentin dysplasia characterized by teeth with crowns that have normal morphology and roots that are short, blunt, and malformed, resulting in tooth hypermobility and subsequent exfoliation of permanent dentition starting in the second decade that has material basis in heterozygous mutation in the VPS4B gene on chromosome 18q21.
Identifier: DOID:0070705
Synonyms: DENTIN DYSPLASIA, TYPE IB
Parent terms: is a autosomal dominant disease; is a dentin dysplasia
Evidence codes: IAGP association of genotype and phenotype

Genes annotated directly (1):
- VPS4B (vacuolar protein sorting 4 homolog B): IAGP from ClinVar; IAGP from OMIM
